Organism: Homo sapiens
Source: Harmonizome dataset DisGeNET Gene-Phenotype Associations
Set type: phenotype
Association: gene-phenotype associations curated from genetic association studies
Measurement: genetic association by data aggregation from genome-wide association and other genetic association studies

Genes (14):
FAM20C FGFR1 FGFR2 FRAS1 NFIX POLR1D POR PTDSS1 PTH1R RECQL4 SALL4 SCARF2 SETBP1 SOST

Set: Choanal Stenosis
Abnormal narrowing of the choana (the posterior nasal aperture). (Human Phenotype Ontology, HP_0000452)
Link: https://www.disgenet.org/browser/0/1/0/C0584837
